# Hyperhomocysteinemia

Organism: Homo sapiens
Source: Enrichr library DisGeNET
Set type: genes associated with a disease
Resource: https://www.disgenet.org

Genes (116):
- ACE (angiotensin I converting enzyme)
- AGER (advanced glycosylation end-product specific receptor)
- AGT (angiotensinogen)
- AHCY (adenosylhomocysteinase)
- APEX1 (apurinic/apyrimidinic endodeoxyribonuclease 1)
- APOE (apolipoprotein E)
- ATF3 (activating transcription factor 3)
- ATP1A1 (ATPase Na+/K+ transporting subunit alpha 1)
- ATP1A2 (ATPase Na+/K+ transporting subunit alpha 2)
- BCHE (butyrylcholinesterase)
- BHMT (betaine--homocysteine S-methyltransferase)
- BHMT2 (betaine--homocysteine S-methyltransferase 2)
- C20orf181 (chromosome 20 putative open reading frame 181)
- CAD (carbamoyl-phosphate synthetase 2, aspartate transcarbamylase, and dihydroorotase)
- CASP1 (caspase 1)
- CBS (cystathionine beta-synthase)
- CCL2 (C-C motif chemokine ligand 2)
- CCL5 (C-C motif chemokine ligand 5)
- CDKN1A (cyclin dependent kinase inhibitor 1A)
- CHDH (choline dehydrogenase)
- COX8A (cytochrome c oxidase subunit 8A)
- CPB2 (carboxypeptidase B2)
- CRP (C-reactive protein)
- CYBB (cytochrome b-245 beta chain)
- DDAH1 (dimethylarginine dimethylaminohydrolase 1)
- DDAH2 (DDAH family member 2, ADMA-independent)
- DECR1 (2,4-dienoyl-CoA reductase 1)
- DES (desmin)
- DNMT1 (DNA methyltransferase 1)
- ECE1 (endothelin converting enzyme 1)
- EDNRA (endothelin receptor type A)
- ERBB2 (erb-b2 receptor tyrosine kinase 2)
- F10 (coagulation factor X)
- F12 (coagulation factor XII)
- F2 (coagulation factor II, thrombin)
- F3 (coagulation factor III, tissue factor)
- F5 (coagulation factor V)
- F7 (coagulation factor VII)
- F8 (coagulation factor VIII)
- FOLH1 (folate hydrolase 1)
- FOLR1 (folate receptor alpha)
- G6PD (glucose-6-phosphate dehydrogenase)
- GNMT (glycine N-methyltransferase)
- GPX1 (glutathione peroxidase 1)
- HCAR2 (hydroxycarboxylic acid receptor 2)
- HERPUD1 (homocysteine inducible ER protein with ubiquitin like domain 1)
- HEY2 (hes related family bHLH transcription factor with YRPW motif 2)
- HSD11B1 (hydroxysteroid 11-beta dehydrogenase 1)
- HSF1 (heat shock transcription factor 1)
- HSPA4 (heat shock protein family A (Hsp70) member 4)
- HSPA5 (heat shock protein family A (Hsp70) member 5)
- ICAM1 (intercellular adhesion molecule 1)
- IL6 (interleukin 6)
- KDR (kinase insert domain receptor)
- KLK3 (kallikrein related peptidase 3)
- KRT19 (keratin 19)
- LCT (lactase)
- LOC102724560 (cystathionine beta-synthase like)
- LPA (lipoprotein(a))
- MEF2C (myocyte enhancer factor 2C)
- MIR143 (microRNA 143)
- MIR145 (microRNA 145)
- MIR148A (microRNA 148a)
- MMP2 (matrix metallopeptidase 2)
- MMP9 (matrix metallopeptidase 9)
- MTHFR (methylenetetrahydrofolate reductase)
- MTR (5-methyltetrahydrofolate-homocysteine methyltransferase)
- MTRR (5-methyltetrahydrofolate-homocysteine methyltransferase reductase)
- MTX1 (metaxin 1)
- NGF (nerve growth factor)
- NLRP3 (NLR family pyrin domain containing 3)
- NNMT (nicotinamide N-methyltransferase)
- NOS3 (nitric oxide synthase 3)
- NPHS1 (NPHS1 adhesion molecule, nephrin)
- NPPB (natriuretic peptide B)
- OLR1 (oxidized low density lipoprotein receptor 1)
- PDE5A (phosphodiesterase 5A)
- PDXP (pyridoxal phosphatase)
- PGF (placental growth factor)
- PLP1 (proteolipid protein 1)
- PON1 (paraoxonase 1)
- PRDX5 (peroxiredoxin 5)
- PRH1 (proline rich protein HaeIII subfamily 1)
- PRH2 (proline rich protein HaeIII subfamily 2)
- PRKCB (protein kinase C beta)
- PROC (protein C, inactivator of coagulation factors Va and VIIIa)
- PTHLH (parathyroid hormone like hormone)
- PYCARD (PYD and CARD domain containing)
- RFC1 (replication factor C subunit 1)
- RN7SL263P (RNA, 7SL, cytoplasmic 263, pseudogene)
- SAA3P (serum amyloid A3, pseudogene)
- SERPINE1 (serpin family E member 1)
- SH2B2 (SH2B adaptor protein 2)
- SIRT1 (sirtuin 1)
- SLC12A9 (solute carrier family 12 member 9)
- SLC17A1 (solute carrier family 17 member 1)
- SLC19A1 (solute carrier family 19 member 1)
- SLC46A1 (solute carrier family 46 member 1)
- SLCO1B1 (solute carrier organic anion transporter family member 1B1)
- SMPD1 (sphingomyelin phosphodiesterase 1)
- SOD2 (superoxide dismutase 2)
- SPINT1 (serine peptidase inhibitor, Kunitz type 1)
- ST14 (ST14 transmembrane serine protease matriptase)
- TAS2R13 (taste 2 receptor member 13)
- TCN2 (transcobalamin 2)
- TERT (telomerase reverse transcriptase)
- TGFB1 (transforming growth factor beta 1)
- THBD (thrombomodulin)
- TIMP1 (TIMP metallopeptidase inhibitor 1)
- TNF (tumor necrosis factor)
- TRIB3 (tribbles pseudokinase 3)
- TXN (thioredoxin)
- UCP2 (uncoupling protein 2)
- VAV2 (vav guanine nucleotide exchange factor 2)
- VCAM1 (vascular cell adhesion molecule 1)
- VEGFA (vascular endothelial growth factor A)
